GeneRIF Biological Term Annotations
Organism: Homo sapiens
Source: Harmonizome
Statements describing functions of genes distilled from biomedical publications

mir2213p: MIR124-3, MIR128-1, MIR221, PAK1
ntp: ABCE1, ITPA
pirinixic: ALOX5, PTGES
antisecretory: NR1H4, SSTR2
macs: BAX, CXCL8, MLH1, RIN2, TRDV2, TRGV9
sikhs: ADIPOQ, PPARG, TCF7L2
s100a16: S100A14, S100A16
  S100 calcium binding protein A16.  (NCBI Entrez Gene Database, 140576)
ssadh: ALDH5A1, GABBR1
fenofibric: ADIPOR1, AKR1B10, APOA5, LPL
sha: BCL2, MDM2
polydipsia: ABCB1, ADRA2A, COMT, DRD2, HCRTR1
  Excessive thirst manifested by excessive fluid intake. (Human Phenotype Ontology, HP_0001959)
synpolydactyly: EVX2, FBLN1, HOXD13, HOXD9
sahh: AHCY, DNMT3A, DNMT3B, MBD2
ddh: AKR1C1, DHDH, DKK1, GDF5
ameloblast: CDH1, VEGFA
  A cylindrical epithelial cell in the innermost layer of the enamel organ which takes part in the elaboration of the enamel prism. The ameloblasts cover the dental papilla. (BRENDA Tissue and Enzyme Source Ontology, BTO_0001663)
thd: FASLG, TH, TNFSF10
ikb: NFKB1, NFKBIA
thiamin: BCKDHB, SLC19A2, SLC19A3, TPK1
colipase: CLPS, PNLIP
phosh2x2: KCNQ2, KCNQ3
sympathoadrenal: CD40LG, NPY, PLAT
p4p11: COL3A1, MMP13
hydroxide: ARG1, CA2, CA3
fmo: FMO1, FMO3
nitroglycerin: ALDH1A1, ALDH2, CALCA, TAC1
  A nitroglycerol that is glycerol in which the hydrogen atoms of all three hydroxy groups are replaced by nitro groups. It acts as a prodrug, releasing nitric oxide to open blood vessels and so alleviate heart pain. (Chemical Entities of Biological Interest Ontology, CHEBI_28787)
dentine: DMP1, DSPP, WNT5A
orm1: ORM1, ORM2
  orosomucoid 1. This gene encodes a key acute phase plasma protein. Because of its increase due to acute inflammation, this protein is classified as an acute-phase reactant. The specific function of this protein has not yet been determined; however, it may be involved in aspects of immunosuppression. [provided by RefSeq, Jul 2008] (NCBI Entrez Gene Database, 5004)
mir30b5p: MIR103A1, MIR103A2, MIR29A, MIR30B
scca2: CDH1, SERPINB3, SERPINB4
mir520s: PFKP, TARDBP
